Breast HMELonza PDB:200005 HMELonza R3-1
Homo sapiens, Enrichr library ProteomicsDB 2020

Set type: proteins with high abundance in a cell line or tissue by mass spectrometry
Resource: https://www.proteomicsdb.org/

Genes (200):
FRMD6, FLRT3, PAFAH1B2, EGFR, DDT, AHDC1, PLXNB1, FTH1, LAMB3, AFAP1L2, OSBPL6, DSP, MPP2, TFAP2C, TP53I3, CSPP1, LAMA3, NBEAL1, FER1L4, FBXL8, LMTK2, NAV1, TSR3, KRT6A, SACK1B,
STARD13, GGCT, SIK2, TINAGL1, NINJ1, ZDHHC13, PTPN14, EPG5, CDH3, VPS26A, S100A11, TPCN1, CDK18, CASP14, KIF13A, PLEC, REST, LATS1, PYGB, GLUL, PPP1R13L, WWOX, SENP6, SMURF2, GTF2IRD1,
NDRG1, NME2, SFN, AHNAK, TXNDC17, LPCAT2, CES2, NAV2, LAMC2, PHLDA3, PPM1L, KRT15, TIGAR, SEC14L2, ADAT1, PDLIM4, PHF21A, BARD1, IVL, TRERF1, FDPS, CAMLG, EPC1, TADA2B, RPS11,
SPRR1B, PPP3CA, IER3IP1, IRF6, KIF14, EI24, BAZ2B, TNRC6C, KANK1, CDH13, TIMP3, ABL2, TBCK, SLC9A1, GDAP2, ITPR3, TNRC18, RIC1, RBMS2, P3H2, PSAP, LAMP1, KCTD9, SERPINB5, HTRA1,
CASZ1, DGKH, FCER1G, S100A10, CD59, ITGB6, EOGT, KRT17, SNX14, TSPAN1, JAG1, PHF12, KRT14, ITGA2, SACK1H, PKP1, LAMTOR2, KRT75, LDLR, MAOA, MAST4, FAM149B1, S100A14, SREBF2, CTSB,
AHNAK2, EVI5, KRT7, LARP6, MRC2, DYNLT3, KCTD12, TBC1D2, S100A2, TUBB6, CAV2, PYGM, FAAP100, MYO1B, PYGL, MANSC1, TANC2, ARHGAP39, FERMT1, MAP3K6, GM2A, EPPK1, COL17A1, PLAU, CDA,
DAB2IP, PSMA1, EFNB1, RPAP2, CELSR2, USP7, FN1, CALML3, ANXA3, PLA2G15, XDH, TSNAX, FAP, CBFA2T2, ZFP36L2, HEBP2, SCAP, RPL14, NDEL1, MMP14, NDUFA13, CNOT4, ITGB8, PPP1R14C, TWF1,
KRT16, GCLM, RIN1, TBX3, SEC22A, KRT5, TMED2, FBXO2, KRT6B, CSTA, TMOD2, TTC21B, POLI, TRIM29, FLNB, KLC3, PTGR1, ITPKC, KDM6A, SULF2, PKMYT1, MTMR2, COL7A1, PLCD1, PRSS23
